Organism: Mus musculus (genes given as human orthologs)
Source: Harmonizome dataset Allen Brain Atlas Adult Mouse Brain Tissue Gene Expression Profiles
Set type: tissue
Association: gene-tissue associations by differential expression of gene across tissues
Measurement: gene expression by in situ hybridization

High expression (484):
CD46, CPLANE2, PAQR3, UNC93A, SLC6A16, NKIRAS2, SMIM20, DYNLT2B, CBY2, ZNF24, SMARCA2, PIGT, SIT1, PUS7, ASB6, RARRES1, TFRC, RGSL1, TAS1R3, USP51, SZT2, SLC5A6, XKR9, ZNF511, LCN10,
PKD1L3, ARHGAP35, CYB561A3, SCARB1, RNF168, DCAF15, E4F1, HARS1, HMGCLL1, TAT, MSH2, PCDHB2, AQP9, P2RX3, PNCK, ATF4, TLR5, GFUS, MIMS1, VPS41, RBIS, CRLF2, PDLIM2, NOD2, FGF20,
F11, AAAS, PYGO2, HOXC6, KARS1, NFE2L2, CCDC68, YWHAH, EIF4ENIF1, ZNF420, OR11A1, DENR, AANAT, IL15RA, HIKESHI, MPP1, ING1, CYP26B1, SDR16C5, BRAT1, CDKL4, ZNF502, SLC4A8, LSM1, PHKG1,
CDKN2D, LOC101928991, BCL7B, ADCY10, SLC22A15, ZNF707, LY75, TMEM230, ANO4, SLC2A6, INA, ZNF654, COPS3, TBC1D5, KLRG2, SRPRB, MRPL19, ADAMDEC1, METTL24, AAMDC, STPG3, RANBP17, DDIT4, ITGAX, SH2D4A,
GPX5, DOP1B, CHRNA10, KLHL24, RRP12, CYBC1, SLC11A2, IL17F, LIG1, DRC7, TRAPPC2L, TPRKB, ZNF559-ZNF177, PRKDC, MYB, ST3GAL3, KLC2, GMFB, TVP23A, TMPRSS5, PIGZ, STXBP1, OLFM4, TM2D1, NARS1,
SH3TC1, DOK4, KDM5D, COQ3, TAAR9, IRF9, CAPN5, SIAH2, DENND2C, VTA1, BRICD5, GPR157, SNURF, WDR81, WNT1, ANGPTL6, CDCA4, ARL6IP6, FAM168B, MTOR, MOS, SIGLEC9, SLC35A5, NDUFB10, ANGPTL2,
ZMPSTE24, NFX1, TRMT10A, ATIC, GLT1D1, CD22, TFAP2A, EIF5, PAM16, CIDEC, IKBKG, MRPL51, EIF3D, GNE, RIN2, NAT10, MFSD6, NAA10, IL21R, SLC12A8, PIGX, MYH13, CPN2, ERAS, PINX1,
RARA, ATG14, SNAP91, ATP9B, GPER1, MC4R, BBS7, CNDP2, UROS, NT5DC1, HOXB5, DPP9, KCNA7, OARD1, PPM1K, FAM169A, WDR89, RSAD2, MRPL39, TAF1B, RAB32, MRPS6, TBX15, ARMCX5, BBC3,
LOC100132146, KBTBD3, LMLN, MRAP2, LVRN, CAPN1, RGS6, NR1D1, TMEM139, JAG2, PCSK7, SLC5A1, NRF1, FOXD2, E2F6, SEMA4A, WNT2B, ECSCR, NOD1, CLINT1, STAT2, ZNF519, MAT1A, CLUH, CMAS,
VARS2, IL21, STIL, RHOV, MIDEAS, FBXO27, RNF208, CAMKMT, IL12RB1, TIPRL, LEPROTL1, FOXI1, URB2, ARID3A, EIF3A, FAM217A, LSP1, DCUN1D4, TTC9, SERPINA3, OCIAD1, SETBP1, RAB7B, GPR108, OOSP2,
LYSMD1, ALDH1A2, TGM4, MRPL10, ARAP3, MMRN2, PLCD1, SFR1, TMT1A, GARIN2, EIF1B, MS4A6A, RTP1, KRT73, RTN2, CDKN2AIP, CCDC185, BCL2L12, TAPBP, LMX1A, CCDC102A, MRPL20, LYNX1, ASB11, PSMD7,
PFN2, FOLR2, CMTM2, PLK3, TXLNG, PCDHGB5, SNPH, GDI2, MYC, REEP4, HMGA1, RIGI, H3C8, MARF1, KCNIP1, OLIG3, IL23A, PBRM1, OSTC, ETV3, SYNRG, GUCY2D, MOAP1, WNT10B, CRPPA,
KIF26B, TRIM2, WASHC1, EMC6, PLK1, ABHD12, CISD3, PEX14, ST3GAL1, GJA3, LIPT2, EFCAB7, AMN, DIPK1A, SLC60A2, GALNT12, WFIKKN1, ATP5IF1, SLC15A5, AZIN2, SLC2A3, NAALADL1, LCMT2, RPL13A, CA8,
GSC, ADAM9, MAGEA11, RHOF, TUBB4A, HAO1, FLVCR2, PMS2, FKTN, C3, SEC14L4, TSC22D4, SMIM23, LDLRAP1, RPL35A, ING5, ZBTB1, EIF4B, TYMS, SYCP3, TSEN54, TRIM56, OR51A7, E2F4, GAS1,
USP31, MTDH, STAB2, DCUN1D3, CPLX1, MLXIPL, CDC42BPB, ZYX, STAT1, B4GALNT3, ILRUN, ANKRD33, CDC50A, PGP, COMMD9, ADAMTS3, MYO1G, NXF1, CLN8, HS1BP3, CCT8L2, SPIN4, ARPC1B, MYO1A, DNMT3A,
SLC27A2, KLF1, UPF3A, PRRX2, METTL14, TSHZ1, DTD1, TMEM231, SIPA1L2, RGS19, FBRS, PANX3, CNR2, CERS3, ANKRD61, HDGF, PIKFYVE, VSX2, ADAM32, SLC9A8, EFNA3, ZBTB40, CEP164, AGPS, ADGRF1,
PTRHD1, TCEANC2, TAS2R1, C5orf47, FANCE, DOCK8, DRC3, ATP23, GABARAP, MRPS12, GADD45GIP1, WEE2, TMEM43, BCAS2, MPZ, LRRIQ4, ACACB, PPP2R5E, QDPR, VRTN, UBXN11, GHRH, USP5, EIF5B, DIP2B,
UGP2, GPHN, CIB4, TNNI3, WNT4, A4GALT, TMEM267, TAF13, CMPK2, SAMD3, SIAH3, RUSF1, PIK3CG, ELAC2, WNK1, TRAF2, NFAM1, TCF19, TMED5, PPP2R1A, LRP3, PSMC6, METTL15, EEF2, LHX4,
PSMB9, PKNOX1, GPR155, PPHLN1, DEPDC7, PRLHR, MAP4K5, ASPG, HABP4, FAM170B, GHSR, MGME1, DUSP28, SLC6A14, FCAMR, TRMT1L, CYP2R1, PAX4, SOX13, LIPE, INO80D, TC2N, PRELID3A, UBLCP1, SPATA9,
LRRC34, CER1, STMN3, DHX38, FRMD5, PAPOLA, CAMSAP3, KIFC1, GPR22

Low expression (512):
NOX4, CHAC2, ANKRD23, RIC1, DDB2, NME7, STAT6, CTSC, PTPDC1, ZC3H10, CD53, NT5C2, CASQ2, MAST3, RCN3, RIN1, SULF2, EPB41L2, IL1RAP, WDR83, ZNF717, GPX8, SLC26A11, NAGPA, CCDC125,
RTL6, ALDH6A1, ECT2, MTARC1, SPATA2, TMEM245, INHA, TMEM164, DERL2, OR5J2, COCH, DGKZ, ACAD10, NADSYN1, SAMD5, LECT2, CYBB, UGT2A2, EXOSC10, API5, CCNJ, ARHGEF5, DNAJC4, SYBU, SACK1C,
NOL4L, COQ8A, LPL, EMSY, FLAD1, CILK1, UNC79, ACAD8, PPAT, EEF1G, LNX2, CREG1, CHD3, MAF1, JPH2, TDRD5, PTK2, SPMAP1, ATAD1, METTL8, NIPAL2, TMEM119, OR4D6, TYROBP, MIS12,
TRIM55, EDN2, TCEANC, SPATS2, EXT2, CNOT6L, SERPINA1, TNNT1, RNF24, TBC1D32, MACROH2A1, LRRC38, RNASE1, SLC39A1, TSPYL1, PDX1, COMMD3, PTBP1, MPPED2, SOX18, PMM2, RPL22, KMT5B, HACL2, SAXO5,
EFCAB5, CDK17, FCGR2B, MAPK4, PRR3, KDM3A, MAU2, TBC1D20, FOXH1, GAMT, ABHD16B, SELENOW, ARIH2, CYP7B1, PLPP5, INPP1, DCAF13, C10orf53, ARL13A, TSNAX, MEGF6, RSBN1, SLC16A13, CPXM2, TXNDC2,
SPCS1, CDC23, CHRAC1, DCTPP1, PRKRIP1, PCDHGC3, CBX7, EGFL7, FNDC8, BBS9, CLPS, ZBTB11, NDEL1, TEX38, CDCA3, ARHGEF6, FAM180A, RGS7BP, PKM, SPEF1, REC114, MESP1, AMT, OTUD4, ARID4A,
KLF15, TBC1D13, ZNF644, ELAPOR1, SLC25A42, SLMAP, AGXT, ECHDC2, ILK, KLHL28, DHRS7B, ST14, MCFD2, ZNF397, ELMO2, LURAP1, LRP1, PSMG3, WFIKKN2, SETD3, IFT38, PRSS33, SULT1C2, APIP, CEMIP,
SNAI1, VPS52, ESYT2, TRPT1, APH1B, SDHC, ZNF551, OR52B2, CLDN19, LANCL3, MLYCD, NUCKS1, FAM234B, MMADHC, LOC101928761, DOLPP1, TTC23L, H2BC17, P4HA1, RMI1, PPRC1, UBE2H, GCA, KDM5B, HPDL,
WLS, FKBP1A, OR10W1, CLP1, COMMD7, MAK16, DGKA, PTPRN2, EPCAM, GABRA1, FAM220A, ENOX1, LACC1, ABCA13, CDH12, SETX, SCNN1A, ITGBL1, LRPAP1, THBS2, SPAM1, TTC8, AMMECR1L, OR4B1, POMGNT1,
SYS1, SYDE2, SLC23A1, ARFGAP3, ATP13A1, PDCD1, GNL2, HSD17B10, KATNAL1, FSHR, CTSA, MRPS17, ZNF250, RNF141, TRIM6, NDUFS4, LYSMD4, VMAC, SLC1A5, RIPK2, SP3, CD300E, HEPHL1, MYCBPAP, ATF7IP,
C5orf46, AGO3, TOGARAM2, OXCT1, PARP12, LRRC3B, DNAI1, GDPD4, LRWD1, ADIPOQ, ESAM, ZFPM2, ATG13, NHLH2, QSOX2, MTMR10, TRAM1, NPEPPS, TMED7, RBPMS, GBP4, GRID2, R3HDM2, AGBL3, MFNG,
TBL1XR1, SERPINB4, KCTD11, LACTB2, CDON, NUDC, SETDB1, LIPK, ADNP2, LOC100129520, VCF1, PEX7, KIF16B, RPL11, DVL1, EFNB1, TCP11L2, CASP7, ANO1, NAB1, APOLD1, KCTD12, PPP6R1, TRPA1, RSPH14,
CES3, SUCO, PLA2G2F, SH3KBP1, WDR26, LSR, SYNE2, DNAAF3, POLB, DR1, SMARCD1, ATP6V0D1, MYADML2, RNFT1, OSBPL11, SMAD3, PCED1B, SFXN3, BCL7A, PCDHGB3, MTFR1L, AGO2, FAM20B, RAD9B, ZNF664,
UQCC2, TMBIM6, WHR1, TMEM82, KCNJ9, SLC30A1, CETN1, ACKR5, CFB, SLC38A10, TAFA3, SLC30A8, ACADVL, APBA3, PLPPR1, RMDN2, RNF135, LTAP1, DDX41, CKAP5, GPRC5C, TRIP11, SLC16A2, MFGE8, MCRIP1,
MADD, TMEM106B, NECTIN2, ZNF365, NLGN3, SYTL4, DOCK4, LPO, ITGB8, B3GAT1, TDP1, UBP1, PANK1, CXCL12, RARS2, RARG, SNX24, TOLLIP, RLN1, CAMSAP2, RELL1, TM4SF20, MDM4, ACOX1, ARAF,
ITPRIPL2, SETD4, PPP1R11, NPM3, ASGR2, SFSWAP, PLAGL1, SENP2, AP3M2, MAN1A2, CDC42EP2, MRPS16, FAM110C, LOXL3, CABP5, NUPR1, PLCL2, FUCA1, PPP4R4, CNOT10, C7orf25, ZCCHC9, KRT5, ARAP2, REL,
FOXC1, SIKE1, SLC66A2, TEX13A, GRAP, ITPA, FERMT2, EGFR, CCDC28A, PPIL4, TMED9, CALHM2, C7, PPFIBP1, TUBGCP5, AGR3, SLC46A3, SNRNP70, TJP2, HNRNPLL, SRPX2, SLC25A23, AHR, NIBAN2, A3GALT2,
ATN1, DEPDC1B, CYC1, APPL2, RPL31, GAPVD1, RAPH1, ST6GAL2, TNFSF4, CATSPERD, PSD2, CENPO, FOXP4, CABIN1, SRSF6, PTPN6, NR4A3, FEM1B, MND1, DPY19L3, LOC102723903, MCMDC2, NCOA3, ZNF334, CTSF,
GIMAP6, VPS45, TRIM17, MMRN1, PLTP, ANKRD42, C1QC, CDCA5, KCNG2, MBIP, OR6N1, UHRF1, TAFA2, ALAS1, CDK5R2, DAZAP2, HIPK1, UBAP2, PCDHGA3, F3, USP4, CDPF1, ALG8, DDX31, IFITM3,
ALDH3A2, ZNF280D, RHBDL1, GJB4, ZNF280B, ZDHHC23, FLCN, CCAR2, WDR48, MXD4, HM13, ATP6V1F, EBI3, TM9SF3, ST18, SAPCD2, RRP7A, SAYSD1, TACC3, ZFAND6, IL20RB, TGS1, ABHD13, AK7, GRIN2C,
ARHGEF26, NOP2, KCNIP3, APOH, GPR50, EIF3L, RHOBTB2, CDC42SE1, SLC6A20, ZFP28, TMEM108, C1QA

Set: r9 part of ventral parvicellular reticular formation
